positive regulation of MHC class I biosynthetic process
Sus scrofa, Gene Ontology annotations

Any process that activates or increases the frequency, rate or extent of the chemical reactions and pathways resulting in the formation of MHC class I.

Identifier: GO:0045345
Synonyms: positive regulation of major histocompatibility complex class I biosynthesis; positive regulation of major histocompatibility complex class I biosynthetic process; positive regulation of MHC class I anabolism; positive regulation of MHC class I biosynthesis; positive regulation of MHC class I formation; positive regulation of MHC class I synthesis
Parent terms: is a positive regulation of macromolecule biosynthetic process; is a regulation of MHC class I biosynthetic process
Regulates: positively regulates MHC class I biosynthetic process
Aspect: biological process
Evidence codes: IBA biological aspect of ancestor; IEA electronic annotation

Genes annotated directly (4):
- HSPH1 (heat shock protein family H (Hsp110) member 1): involved in, IEA
- IL29 (interleukin 29 (interferon, lambda 1)): involved in, IEA
- NLRP12 (NLR family pyrin domain containing 12): involved in, IBA
- NLRC5 (NLR family CARD domain containing 5): involved in, IEA
